# mesonephric tubule development

Organism: Mus musculus
Source: miEAA, miRPathDB GO Biological process mature

microRNAs (2):
mmu-miR-133a-3p, mmu-miR-133b-3p
